Unc_2 iModulon
Mycobacterium tuberculosis H37Rv, iModulonDB, dataset modulome

Function: Uncharacterized iModulon 2
Category: Uncharacterized
Overlap with the known regulon: precision 0%, recall 0%
Method: independent component analysis of an RNA expression compendium
Expression variance explained: 0.94%

Member genes:
- Rv0474: HTH-type transcriptional regulator [Transcription]
- Rv3249c: TetR family transcriptional regulator [Transcription]
- rubB (Rv3250c): rubredoxin RubB [Energy production and conversion]
- rubA (Rv3251c): rubredoxin RubA [Energy production and conversion]
- alkB (Rv3252c): transmembrane alkane 1-monooxygenase AlkB [Lipid transport and metabolism]
- PPE67 (Rv3739c): PPE family protein PPE67 [Cell motility]
- Rv3740c: diacyglycerol O-acyltransferase [Lipid transport and metabolism]
- Rv3741c: oxidoreductase [Inorganic ion transport and metabolism]
- Rv3742c: oxidoreductase [Inorganic ion transport and metabolism]
- ethA (Rv3854c): monooxygenase EthA [Inorganic ion transport and metabolism]
- ethR (Rv3855): HTH-type transcriptional repressor EthR [Transcription]
